GO term: regulation of engulfment of apoptotic cell
Species: Homo sapiens
Database: Gene Ontology annotations
Description: Any process that modulates the frequency, rate or extent of engulfment of apoptotic cell.
Identifier: GO:1901074
Synonyms: regulation of engulfment of apoptotic cell corpse; regulation of engulfment of cell corpse
Parent terms: is a regulation of phagocytosis, engulfment
Regulates: regulates engulfment of apoptotic cell
Child terms with annotated genes: positive regulation of engulfment of apoptotic cell (2)
Aspect: biological process
Evidence codes: IEA electronic annotation; ISS sequence or structural similarity

Genes annotated directly (1):
- ALOX15 (arachidonate 15-lipoxygenase): involved in, ISS; IEA

Further genes annotated to more specific terms (2):
ABCA7, TREM2
